autosomal recessive limb-girdle muscular dystrophy type 28
Drosophila melanogaster, Alliance of Genome Resources disease annotations

An autosomal recessive limb-girdle muscular dystrophy characterized by progressive muscle weakness affecting the proximal and axial muscles of the upper and lower limbs that has material basis in homozygous or compound heterozygous mutation in the HMGCR gene on chromosome 5q13.

Identifier: DOID:0061130
Synonyms: autosomal recessive limb-girdle muscular dystrophy-28; LGMDR28; Limb-girdle, type 28R; MYOPATHY, LIMB-GIRDLE, ADULT-ONSET
Parent terms: is a autosomal recessive limb-girdle muscular dystrophy
Evidence codes: IEA electronic annotation

Associated genes (1):
- Hmgcr (HMG Coenzyme A reductase): implicated via orthology, IEA based on HMGCR (Hsa)
